# GO0090263 positive regulation of canonical wnt receptor signaling pathway

Organism: Rattus norvegicus
Source: miEAA, miRWalk GO mature

microRNAs (4):
rno-miR-133a-3p, rno-miR-23b-3p, rno-miR-29b-3p, rno-miR-494-3p
